Kinase: LATS2 (large tumor suppressor kinase 2)
Species: Homo sapiens
Database: KEA3, HIPPIE library
Content: binding partners from HIPPIE

Interacting proteins (205):
CPAP, LATS2, FHL3, TAFAZZIN, SNAI1, PKP4, ANAPC7, AFDN, MET, ANAPC2, CEP89, ALMS1, BECN1, CPVL, SEC16A, JCAD, EPHA2, PLEKHA5, HGF, LZTS2, PPFIA1, CYLD, MIPOL1, TEAD2, KDELR2,
CTNNB1, STK3, MDM4, CDC23, CDKN2B, KIAA1549, PPP1R13B, PARD3, MOB3B, SIPA1L3, CHEK1, CGN, SIAH1, CBLC, AKT1, USP9X, NME7, FBXL16, AMOTL2, TUBB2A, NIN, AMOT, WWC1, PHLDB2, KAT2A,
LETM1, STXBP4, SPICE1, MOB1A, MOB3A, SORBS1, EIF4ENIF1, CEP128, DCAF1, RAF1, MPHOSPH9, MOB4, ANAPC5, MAP2K5, SKI, CHEK2, SKP1, TBK1, PDZD11, WWC3, PLEKHA7, NEDD4, TNRC6B, CEP72, MOB1B,
ANAPC1, ZYX, HNRNPL, SIPA1L1, LIMD1, WTIP, KIAA1671, MAPK14, LONP1, TP53, HSP90AA1, CCDC85C, TP53BP2, CEP85, TANC2, GLIS1, NINL, RASAL2, PNMA2, SAV1, NOTCH2, PAK4, GLIS2, TRIM37, KIF23,
PLEKHA1, MDM2, H2BC21, DND1, SRC, ELAVL1, AMOTL1, CDK4, CDK6, DYRK1A, MYC, CSPP1, PDGFRA, SIPA1L2, LMNA, ARNT, TSC1, FGFR4, PTPN14, SSX2IP, IFFO1, PPFIBP1, OFD1, IKBKB, YWHAH,
ALDH18A1, PLEKHG1, HSP90AB1, LIN7C, PALS1, RBM15, CNTROB, RCN2, PPP2R2A, PATJ, ERBB2, LATS1, YWHAZ, PCM1, YWHAG, AURKA, BAG5, EZH2, RADIL, WWC2, GRM1, ABL1, RASSF1, BRAF, CDK2,
SUZ12, CCNE1, TJP2, GIGYF1, BAG2, CDC26, FZR1, PTPN13, CEP192, STK4, GRIP1, GRAP2, CDKN2C, NCKAP5L, ARAF, PPP2R1A, TCHP, AURKB, CDKN1A, SKP2, USP54, TBKBP1, YAP1, NOTCH1, AR,
CEP131, SMAD2, PLOD1, MAP2K3, CDC16, NF2, DCAF7, CCDC77, CD44, FUBP3, HIF1A, CUL7, APC, NFIC, RELA, AJUBA, ECPAS, CCDC88C, STK11, UTRN, RARA, MPDZ, MIA3, LNX2, MAP3K5,
MAGI1, SIAH2, CCND2, WWTR1, TUBB6
